# HP_RHINITIS

Organism: Homo sapiens
Source: MSigDB 2026.2.Hs, Human Phenotype Ontology

Rhinitis. Inflammation of the nasal mucosa with nasal congestion. [https://orcid.org/0000-0002-0736-9199]

Members (121):
ALG12, ARL6, BBIP1, BBS1, BBS10, BBS12, BBS2, BBS4, BBS5, BBS7, BBS9, BLM, BRWD1, CARMIL2, CCDC39, CCDC40, CCNO, CDSN, CEP19, CEP290, CFAP221, CFAP298, CFAP300, CFAP418, CFAP74,
CIITA, CLCN7, CLPB, CLXN, COX4I2, CPN1, DAW1, DBH, DNAAF1, DNAAF11, DNAAF19, DNAAF2, DNAAF3, DNAAF4, DNAAF5, DNAAF6, DNAH1, DNAH11, DNAH5, DNAH7, DNAH9, DNAI1, DNAI2, DNAJB13, DNAL1,
DOCK8, DRC1, DRC2, DRC4, EDA, EDARADD, ELANE, FLNA, FOXJ1, GAS2L2, GFI1, HYDIN, IDUA, IFT172, IFT27, IFT74, IGHG2, IGKC, KRT74, LRRC56, LZTFL1, MCIDAS, MKKS, MKS1, NEK10,
NLRP1, NME5, NME8, NPHP1, ODAD1, ODAD2, ODAD3, ODAD4, OFD1, OSBPL2, OSTM1, PGM3, PLCG2, RAG1, RAG2, RFX5, RFXANK, RFXAP, RPGR, RSPH1, RSPH3, RSPH4A, RSPH9, SASH3, SCAPER,
SCLT1, SDCCAG8, SIK3, SLC27A4, SLC29A3, SNX10, SPAG1, SPEF2, SPINK5, SRP19, STK36, TAP2, TCIRG1, TM2D3, TNFSF11, TRIM32, TTC12, TTC8, WDPCP, ZMYND10, ZNF699

Exact source: HP:0012384
